Compounds and their targets, Probes & Drugs
Organism: Homo sapiens

PD232061: ALDH1A1 (biochemical pActivity 4.9); GAA (biochemical pActivity 5.05)
PD233571: ALDH1A1 (biochemical pActivity 4.9); MAPK1 (biochemical pActivity 4.65); MAPT (biochemical pActivity 4.35)
WAY-351576: ALDH1A1 (biochemical pActivity 4.9); MAPT (biochemical pActivity 4.5)
PD233936: ALDH1A1 (biochemical pActivity 4.9); NPSR1 (biochemical pActivity 6.0)
L-β-Chloroalanine: ALDH1A1 (biochemical pActivity 4.9); PMP22 (biochemical pActivity 4.07); LMNA (biochemical pActivity 5.2)
SEMUSTINE: ALDH1A1 (biochemical pActivity 4.9); SMN1 (biochemical pActivity 4.9); ADRA2A (cellular pActivity 5.53)
PD227987: ALDH1A1 (biochemical pActivity 4.9); SMN1 (biochemical pActivity 6.1); TSHR (biochemical pActivity 4.4)
WAY-359847: ALDH1A1 (biochemical pActivity 4.95)
SODIUM NITRITE: ALDH1A1 (biochemical pActivity 4.95); ALOX15 (biochemical pActivity 4.5)
PD232978: ALDH1A1 (biochemical pActivity 4.95); AMPC (biochemical pActivity 5.25); TGR (biochemical pActivity 4.3)
WAY-629775: ALDH1A1 (biochemical pActivity 4.95); KDM4E (biochemical pActivity 4.5); FFP (biochemical pActivity 4.35)
PD228898: ALDH1A1 (biochemical pActivity 4.95); KDM4E (biochemical pActivity 5.15); HTT (biochemical pActivity 5.45)
PD228945: ALDH1A1 (biochemical pActivity 4.95); MAPT (biochemical pActivity 4.7); FTL (biochemical pActivity 4.45)
PD231615: ALDH1A1 (biochemical pActivity 4.95); SCARB1 (cellular pActivity 6.38)
Veratraldehyde: ALDH1A1 (biochemical pActivity 4.95); TSHR (biochemical pActivity 5.7)
WAY-638078: ALDH1A1 (biochemical pActivity 5.0)
WAY-348143: ALDH1A1 (biochemical pActivity 5.0)
PD225939: ALDH1A1 (biochemical pActivity 5.0)
WAY-302216: ALDH1A1 (biochemical pActivity 5.0); AGTR1 (biochemical pActivity 5.26)
WAY-382522: ALDH1A1 (biochemical pActivity 5.0); AMPC (biochemical pActivity 4.0)
PD233194: ALDH1A1 (biochemical pActivity 5.0); AMPC (biochemical pActivity 4.75); MAPT (biochemical pActivity 4.5)
PD210223: ALDH1A1 (biochemical pActivity 5.05)
PD232574: ALDH1A1 (biochemical pActivity 5.05)
PD002033: ALDH1A1 (biochemical pActivity 5.05); CYP3A4 (biochemical pActivity 5.0)
WAY-627576: ALDH1A1 (biochemical pActivity 5.05); GAA (biochemical pActivity 5.1)
PD228107: ALDH1A1 (biochemical pActivity 5.05); TSHR (biochemical pActivity 4.7)
PD231597: ALDH1A1 (biochemical pActivity 5.1)
PD242852: ALDH1A1 (biochemical pActivity 5.1)
PD229683: ALDH1A1 (biochemical pActivity 5.1); AMPC (biochemical pActivity 6.5)
p-Anisaldehyde: ALDH1A1 (biochemical pActivity 5.1); CYP2A6 (biochemical pActivity 5.29); CYP2A5 (biochemical pActivity 5.28)
WAY-603272: ALDH1A1 (biochemical pActivity 5.1); FFP (biochemical pActivity 4.25)
PD233955: ALDH1A1 (biochemical pActivity 5.1); HSD17B10 (biochemical pActivity 4.5); SKA (biochemical pActivity 5.46)
PD230495: ALDH1A1 (biochemical pActivity 5.1); SMN1 (biochemical pActivity 8.0); HPGD (biochemical pActivity 4.75)
WAY-277701: ALDH1A1 (biochemical pActivity 5.1); TSHR (biochemical pActivity 4.8)
WAY-629233: ALDH1A1 (biochemical pActivity 5.15)
PD233451: ALDH1A1 (biochemical pActivity 5.15); RORC (biochemical pActivity 4.65)
PD231192: ALDH1A1 (biochemical pActivity 5.15); RORC (biochemical pActivity 5.0); HTT (biochemical pActivity 6.25)
PD085304: ALDH1A1 (biochemical pActivity 5.17); HPGD (biochemical pActivity 7.12)
PD228803: ALDH1A1 (biochemical pActivity 5.2)
PD231404: ALDH1A1 (biochemical pActivity 5.2)
